mitochondrial alpha-ketoglutarate dehydrogenase complex
Homo sapiens, Harmonizome dataset COMPARTMENTS Text-mining Protein Localization Evidence Scores

Mitochondrial complex that possesses alpha-ketoglutarate dehydrogenase activity. (Gene Ontology, GO_0005947)

Set type: cellular component
Association: protein-cellular component associations from automated text-mining of biomedical literature
Measurement: association by text-mining

Genes (8):
DLD, APOE, OGDH, MDH2, MDH1, GRP, DLST, PTH
